PMC10362280-main.pdf-116-MYB MYB
Homo sapiens, Enrichr library Rummagene transcription factors

Study: PMC10362280
Set type: gene sets mined from supplementary tables of open-access papers
Resource: https://rummagene.com/

Genes (20):
ABCA2 AKAP8L ANAPC5 BUD23 CARF CCM2 CCNL1 CDC27 DNM1L ELMOD3 GTPBP10 HMBS IDH3B MED24 NELFCD PACRGL RAD52 SGSM3 TCF3 ZC3H14
